# cis-trans isomerase activity

Organism: Canis lupus familiaris
Source: Gene Ontology annotations
Aspect: molecular function
Evidence codes: IEA electronic annotation

Catalysis of a reaction that interconverts cis and trans isomers. Atoms or groups are termed cis or trans to one another when they lie respectively on the same or on opposite sides of a reference plane identifiable as common among stereoisomers.

Genes annotated directly (1):
- PIN1 (peptidylprolyl cis/trans isomerase, NIMA-interacting 1): enables, IEA

Further genes annotated to more specific terms (56):
- A0A8I3PMY7
- FKBP7 (FKBP prolyl isomerase 7)
- A0A8I3P0E7
- CWC27 (CWC27 spliceosome associated cyclophilin)
- FKBP4 (FKBP prolyl isomerase 4)
- PIN4 (peptidylprolyl cis/trans isomerase, NIMA-interacting 4)
- LOC119880472 (peptidyl-prolyl cis-trans isomerase FKBP1B)
- FKBP1B (FKBP prolyl isomerase 1B)
- RPE65 (retinoid isomerohydrolase RPE65)
- LOC483905 (peptidyl-prolyl cis-trans isomerase A-like)
- PPIH (peptidylprolyl isomerase H)
- PPIL6 (peptidylprolyl isomerase like 6)
- A0A8I3P9X3
- FKBP8 (FKBP prolyl isomerase 8)
- DEGS1 (delta 4-desaturase, sphingolipid 1)
- PPIL2 (peptidylprolyl isomerase like 2)
- PPIG (peptidylprolyl isomerase G)
- A0A8I3MVI9
- PPIL1 (peptidylprolyl isomerase like 1)
- FKBP11 (FKBP prolyl isomerase 11)
- AIP (aryl hydrocarbon receptor interacting protein)
- A0A8I3RV19
- LOC607841 (peptidyl-prolyl cis-trans isomerase FKBP3-like)
- PPIA (peptidylprolyl isomerase A)
- FKBP3 (FKBP prolyl isomerase 3)
- A0A8I3PK62
- AIPL1 (aryl hydrocarbon receptor interacting protein like 1)
- PPIF (peptidylprolyl isomerase F)
- PPIC (peptidylprolyl isomerase C)
- LOC119881669 (peptidyl-prolyl cis-trans isomerase FKBP1A)
- PPWD1 (peptidylprolyl isomerase domain and WD repeat containing 1)
- FKBP1A (FKBP prolyl isomerase 1A)
- A0A8I3PUW8
- FKBP10 (FKBP prolyl isomerase 10)
- A0A8I3N2V9
- FKBP6 (FKBP prolyl isomerase family member 6 (inactive))
- A0A8I3NBZ4
- PPID (peptidylprolyl isomerase D)
- GSTZ1 (glutathione S-transferase zeta 1)
- PPIE (peptidylprolyl isomerase E)
- LOC102157017 (peptidyl-prolyl cis-trans isomerase-like 3)
- PPIB (peptidylprolyl isomerase B)
- PPIL4 (peptidylprolyl isomerase like 4)
- A0A8I3NVG7
- A0A8I3NGH1
- FKBP9 (FKBP prolyl isomerase 9)
- LOC100686132 (peptidyl-prolyl cis-trans isomerase FKBP3-like)
- FKBP2 (FKBP prolyl isomerase 2)
- PTPA (protein phosphatase 2 phosphatase activator)
- A0A8I3S0J0
- PPIL3 (peptidylprolyl isomerase like 3)
- RANBP2 (RAN binding protein 2)
- A0A8I3N0M8
- NKTR (natural killer cell triggering receptor)
- A0A8I3P1J5
- FKBP15 (FKBP prolyl isomerase family member 15)

Identifier: GO:0016859
Parent terms: is a isomerase activity
Child terms with annotated genes: peptidyl-prolyl cis-trans isomerase activity (54); maleylacetoacetate isomerase activity (1); retinol isomerase activity (2)
